Organism: Rattus norvegicus
Source: Alliance of Genome Resources disease annotations
Evidence codes: IEA electronic annotation

Associated genes (1):
- Prdm5 (PR/SET domain 5): implicated via orthology, IEA based on PRDM5 (Hsa)

Disease: brittle cornea syndrome 2
An Ehlers-Danlos syndrome that has material basis in homozygous mutation in the PRDM5 gene on chromosome 4q27.
Identifier: DOID:0080729
Synonyms: BCS2
Parent terms: is a autosomal recessive disease; is a scleral disease; is a Brittle Cornea Syndrome
